Congenital anomaly of brain
Homo sapiens, Enrichr library DisGeNET

Set type: genes associated with a disease
Resource: https://www.disgenet.org

Genes (43):
L1CAM, AHI1, PITX3, ARX, ASPM, ANO5, POMT2, AKT3, ADGRG1, ZIC5, HTC2, KIRREL3, MTOR, DLG3, NDE1, GPSM2, YWHAE, CRTC1, SHH, TUBB2A, TSC1, CASK, AKT1, WDR62, PAX2,
OFD1, AMPD2, DEPDC5, RELN, B3GALNT2, IL10, COL3A1, GLUL, DAG1, EMX2, FKRP, CNNM2, TUBA1A, ZIC2, PAFAH1B1, LAMB1, TGIF1, TUBB2B
